Organism: Homo sapiens
Source: ChEA3 tissue library, circulatory
Content: genes co-expressed with the factor in samples of this tissue

Co-expressed genes (300):
RPRD2 PROSER1 PHACTR4 MT-ND5 POGZ CASP2 BAZ2A ZCCHC14 MT-CYB WASF2 TP53INP2 RFX7 ZBED3 PAK2 NCOA6 CREBBP ARHGAP17 BRD4 ARID1A STX16 YLPM1 MBD6 RERE R3HDM1 HNRNPA3
MT-ND4 SMG7 RAB14 SRRM2 CLCN6 TSLIG3B PRDM2 GLI3 MT-ND2 ANKHD1-EIF4EBP3 RNF38 USP4 SPPL3 EP300 GPATCH8 FCHSD2 MT-CO1 FBXL7 MT-ND4L MAML1 TIAL1 SYNRG PHF12 RBM43 EFCAB14
CASC3 RBMS2 SETD1B MAPRE2 TNRC6A NFATC2 MT-ND6 RP11-384K6.6 CPSF7 RCOR1 ZMIZ1 GATAD2B DACH1 TSPYL4 PLEKHG2 MANSC1 ELK3 DAZAP2 ASAP1 SNX1 NFIC NUP214 PCBP2 SRCAP EP400
SETD5 MT-ATP6 MEF2D SULT1C4 MTMR10 SRRM1 LARP1 ARPIN MTND2P28 SKAP2 LEPROT PRRC2C ASXL2 KDM2A ARMCX4 CD34 ZNF318 PLAGL2 IKZF5 HNRNPUL2 MORF4L1 MT-ND1 LDLRAD3 CCNI SYPL1
PUM2 RTF1 FAM222B RHOJ DCAF7 ZNF618 IFNAR2 TSHZ1 SELENON PBX2 AFF1 BRD3 SLC23A2 SH3D19 MTND4LP5 NFATC3 LIX1L HIP1 MTATP6P2 SOX7 RAP1A VGLL4 MEF2C LYN ATN1
SKI ADA2 TACC1 EMSY CBL FOXO1 MAPK1IP1L BCL2L11 RNF44 PCBP1 ELMO1 PABIR2 RAB27A MYO5C POM121 FUS DPF2 MLXIP PHC1 LRRC28 NHSL2 MON1B KLF3 RP3-337H4.6 HSP90AA6P
NRROS UBAP2L FKBP1A MECP2 INPP1 MTND4P12 VAMP2 LRRC8B CMIP HGSNAT STK24P1 HNRNPA1P6 ZNF532 AC016712.2 FNBP1 TERF2 TM4SF18 MTND2P16 KLF11 B4GALT5 MIDEAS MRTFB EIF4EBP2 TMEM150C CTD-2192J16.15
SOX13 SYNGAP1 SPDYE3 DCAF5 ARL2BP CNOT6 PCDH19 SCAF4 MED1 SYNJ1 NUMB CBFA2T2 UBXN4 CTTNBP2NL EIF4G2 PIAS1 ENTPD1 SF1 MARF1 CS POM121C HSPA8P9 MSL1 DLGAP4 BTG2
EIF4BP7 NR2F2 GABBR1 USP42 ZFP36L1 FCF1 TRAK1 CREB3L2 RAB5B TMC7 MTATP6P1 TSPAN18 ZC3H13 LATS1 CCAR1 LBR NFATC2IP SPRY3 NID1 SDHC ZNF664 KIAA1671 RP11-1378G18.1 ANKRD40 MIDN
SLC25A40 ASH2L ELK4 TNRC6C BMPR2 EPB41L4A STOM ATXN2 NFATC1 TPP1 ARHGEF7 PPP6C UBE2V1 C1QTNF6 DCAF12 ZFP36L2 RPS10P20 WWTR1 GOSR1 SSH2 EIF4A1P10 PIK3C2B PTPN12 HNRNPD GCNT2
ZNF326 RPL24P4 ADNP FRY NUDT3 MT-ND3 MPHOSPH8 CTDSP2 DDX5 RUNX1T1 RP11-665C16.9 KAT2B TCF7L2 KHDRBS1 HNRNPA1P13 HNRNPA1P14 AEBP2 RP11-206L10.2 NXF1 ZDHHC14 PITPNB SH3BP2 HNRNPUL1 CD46 FLI1
YBX1P10 RBBP6 GATA3 WAC BEND7 HCFC1 ATP11A NFAT5 NOL4L LRRC37A4P TNFSF10 RGS5 SP1 ACE RUBCN TOP1 AC004453.8 LRRC4 EI24P2 OPA3 KMT2D RPL26P19 EPAS1 RALGAPA2 MLLT6

Transcription factor: ATF7 (activating transcription factor 7)
